# homa

Organism: Homo sapiens
Source: Harmonizome dataset GeneRIF Biological Term Annotations
Set type: biological term
Association: gene-biological term associations from literature-supported statements describing functions of genes
Measurement: association by literature curation

Genes (15):
- TNFRSF11B (TNF receptor superfamily member 11b)
- FABP2 (fatty acid binding protein 2)
- CRP (C-reactive protein)
- ADRB3 (adrenoceptor beta 3)
- NAMPT (nicotinamide phosphoribosyltransferase)
- FAAH (fatty acid amide hydrolase)
- NOS3 (nitric oxide synthase 3)
- FGF19 (fibroblast growth factor 19)
- CNR1 (cannabinoid receptor 1)
- CETP (cholesteryl ester transfer protein)
- APOA1 (apolipoprotein A1)
- TNF (tumor necrosis factor)
- ADIPOQ (adiponectin, C1Q and collagen domain containing)
- LEP (leptin)
- VEGFA (vascular endothelial growth factor A)
